# cellular heat acclimation

Organism: Schizosaccharomyces pombe
Source: Gene Ontology annotations
Aspect: biological process
Evidence codes: IBA biological aspect of ancestor; IMP mutant phenotype

Any process that increases heat tolerance of a cell in response to high temperatures.

Genes annotated directly (2):
- hsp104 (heat shock protein Hsp104): involved in, IMP PMID:19759825; IBA
- SPOM_SPBC16E9.15 (uncharacterized protein): involved in, IBA

Identifier: GO:0070370
Synonyms: cellular thermotolerance
Parent terms: is a heat acclimation; is a cellular response to heat
